# short-rib thoracic dysplasia 7 with or without polydactyly

Organism: Homo sapiens
Source: GenCC gene-disease validity submissions

Genes (1):
- WDR35 (WD repeat domain 35): definitive (autosomal recessive, ClinGen) PMID:21473986 PMID:25908617; strong (autosomal recessive, Labcorp Genetics (formerly Invitae)) PMID:20166484 PMID:20817137; supportive (autosomal recessive, Orphanet) PMID:17935248 PMID:21473986; strong (autosomal recessive, PanelApp Australia)

Identifier: MONDO:0013569
